Organism: Dictyostelium discoideum
Source: Gene Ontology annotations
Aspect: molecular function
Evidence codes: IBA biological aspect of ancestor; ISS sequence or structural similarity

Genes annotated directly (2):
- DDB_G0278943: enables, ISS; IBA
- DDB_G0288099: enables, ISS

Further genes annotated to more specific terms (6):
- DDB_G0271914 (CMP/dCMP deaminase, zinc-binding domain-containing protein)
- DDB_G0272030 (hypothetical protein)
- DDB_G0272442 (hypothetical protein)
- DDB_G0282171 (hypothetical protein)
- DDB_G0286161 (hypothetical protein)
- DDB_G0288019 (CMP/dCMP deaminase, zinc-binding domain-containing protein)

GO term: tRNA-specific adenosine deaminase activity
Catalysis of the reaction: adenosine + H2O = inosine + NH4+, in a tRNA molecule.
Identifier: GO:0008251
Synonyms: tRNA-adenosine deaminase activity
Parent terms: is a adenosine deaminase activity; is a catalytic activity, acting on a tRNA
Child terms with annotated genes: tRNA-specific adenosine-37 deaminase activity (1); tRNA-specific adenosine-34 deaminase activity (7)
